angiogenesis (GO:0001525)
Rattus norvegicus, miEAA, GO Annotations indirect mature

microRNAs (35):
rno-let-7a-5p, rno-let-7d-5p, rno-let-7e-5p, rno-miR-132-3p, rno-miR-133a-3p, rno-miR-133b-3p, rno-miR-138-5p, rno-miR-140-5p, rno-miR-144-3p, rno-miR-145-5p, rno-miR-150-5p, rno-miR-200a-3p, rno-miR-203a-3p, rno-miR-206-3p, rno-miR-208a-3p, rno-miR-21-3p, rno-miR-21-5p, rno-miR-212-3p, rno-miR-214-3p, rno-miR-216a-5p, rno-miR-24-3p, rno-miR-26a-5p, rno-miR-26b-5p, rno-miR-29a-3p, rno-miR-29b-1-5p,
rno-miR-29b-3p, rno-miR-30c-5p, rno-miR-31a-5p, rno-miR-34a-5p, rno-miR-350, rno-miR-351-5p, rno-miR-433-3p, rno-miR-494-3p, rno-miR-93-5p, rno-miR-9a-5p
